Pengilleyia peronii: curated Gene Ontology annotations
Source: UniProt-GOA
Evidence codes: IDA direct assay

defense response to Gram-negative bacterium (biological process, GO:0050829)
- P86485 (Caerin 2.1): involved in, IDA PMID:19642086
- P86484 (Caerin 1.1): involved in, IDA PMID:19642086

defense response to Gram-positive bacterium (biological process, GO:0050830)
- P86484: involved in, IDA PMID:19642086

negative regulation of nitric-oxide synthase activity (biological process, GO:0051001)
- P86485: involved in, IDA PMID:19642086

positive regulation of smooth muscle contraction (biological process, GO:0045987)
- P86487 (Peroniin-1.1): involved in, IDA PMID:19642086
- P86488 (Peroniin-1.1a): involved in, IDA PMID:19642086
- P86492 (Peroniin-1.3): involved in, IDA PMID:19642086
- P86489 (Peroniin-1.2): involved in, IDA PMID:19642086
- P86494 (Peroniin-1.4): involved in, IDA PMID:19642086
- P86486 (Caerulein): involved in, IDA PMID:19642086

extracellular region (cellular component, GO:0005576)
- P86487: located in, IDA PMID:19642086
- P86490 (Peroniin-1.2a): located in, IDA PMID:19642086
- P86488: located in, IDA PMID:19642086
- P86492: located in, IDA PMID:19642086
- P86493 (Peroniin-1.3a): located in, IDA PMID:19642086
- P86489: located in, IDA PMID:19642086
- P86494: located in, IDA PMID:19642086
- P86495 (Peroniin-1.1b): located in, IDA PMID:19642086
- P86486: located in, IDA PMID:19642086
- P86485: located in, IDA PMID:19642086
- P86482 (Peroniin-1.5): located in, IDA PMID:19642086
- P86484: located in, IDA PMID:19642086
